GO term: cerebellar Purkinje cell differentiation
Species: Bos taurus
Database: Gene Ontology annotations
Description: The process in which neuroblasts acquire specialized structural and/or functional features that characterize the mature cerebellar Purkinje cell. Differentiation includes the processes involved in commitment of a neuroblast to a Purkinje cell fate. A Purkinje cell is an inhibitory GABAergic neuron found in the cerebellar cortex that projects to the deep cerebellar nuclei and brain stem.
Identifier: GO:0021702
Parent terms: is a cell differentiation in hindbrain; is a central nervous system neuron differentiation; is a GABAergic neuron differentiation; part of cerebellar Purkinje cell layer formation
Aspect: biological process
Evidence codes: IEA electronic annotation; ISS sequence or structural similarity

Genes annotated directly (1):
- FAIM2 (Fas apoptotic inhibitory molecule 2): involved in, IEA; ISS
